Organism: Homo sapiens
Source: Harmonizome dataset Klijn et al., Nat. Biotechnol., 2015 Cell Line Gene CNV Profiles
Set type: cell line
Association: gene-cell line associations by copy number variation of gene across cell lines
Measurement: copy number variation by microarray

High copy number (1641):
ZNF275, C12orf56, ZFP92, CCNQ, KICS2, MAGEA2B, MAGEA12, HAUS7, ZNF185, PNCK, LOC649201, PNMA3, PNMA5, PNMA6A, PNMA6B, MAGEA3, MAGEA2, MAGEA1, MAGEA6, CETN2, NSDHL, ATP2B3, CSAG3, CSAG1, TREX2,
DUSP9, BGN, SRGAP1, TEX28, OPN1MW, OPN1MW2, TKTL1, OPN1LW, SMG1, ARL6IP1, RPS15A, GABRQ, MIR105-2, MIR105-1, MIR767, MIR548W, GABRA3, TMEM187, MIR3202-2, MIR3202-1, HCFC1, MIR718, ABCD1, BCAP31, AVPR2,
NAA10, PDZD4, IRAK1, SLC6A8, RENBP, MECP2, ARHGAP4, L1CAM, PLXNB3, SSR4, IDH3G, SRPK3, MIR505, CXorf66, KRT6B, KRT6C, ATP11C, CDK20, SOX3, GSX2, RPL21P44, MAGEA10, CD99L2, NXNL2, LOC100533997,
SPIN1, SPATA31C1, MIR4289, SPATA31C2, SPATA31E1, CYP11B2, LY6D, GML, LYNX1, LYPD2, CYP11B1, LY6K, SLURP1, THEM6, LOC100288181, MAGEA5P, IDNK, SNORA70, GDI1, EMD, DNASE1L1, FAM50A, FLNA, ATP6AP1, RPL10,
TAFAZZIN, PLXNA3, UBL4A, LAGE3, SLC10A3, PTK2, DIRAS2, CXorf51B, CXorf51A, MIR508, MIR514A3, MIR514B, MIR510, MIR509-2, MIR509-1, MIR514A1, MIR514A2, MIR509-3, MIR506, MIR513B, MIR513C, MIR507, MIR513A2, MIR513A1, XPOT,
MIR1302-7, LOC402269, MIR4283-2, TBK1, PTN, TMC7, COQ7, SLC28A3, PDGFRA, MTMR1, LINC01300, RXYLT1, LOC100507065, MSRB3, GPR20, WIF1, LOC286238, IGFBP7-AS1, MIR320D2, LINC00632, CDR1, PASD1, VMA21, GPR50, MIR4330,
GABRE, MIR452, MIR224, HMGB3, CHIC2, MROH5, TMED8, VIPAS39, AHSA1, NOXRED1, SAMD15, GSTZ1, ISM2, CTSLP8, LOC392364, POMT2, MIR151A, UBQLN1, GKAP1, NPFFR2, ZNF733P, LOC100287704, LOC100506447, LOC100287834, LLPH,
TMBIM4, HELB, GRIP1, IRAK3, LNX1-AS2, LNX1-AS1, LNX1, MAGEA4, PRRG3, CNGA2, FATE1, LOC100129940, HMGA2, CAND1, PTP4A3, TWIST1, IFNG, FERD3L, GC, MIR1260A, NGB, MIR7-1, HNRNPK, QNG1, RMI1,
KIF27, GLIPR1L2, SPTLC2, RUFY1, HDAC9, DYRK2, RPSAP52, LEMD3, KIT, TMEM196, POLR1F, MIR3146, IGFBP7, LY6E-DT, NOA1, POLR2B, LINC02389, KCNC2, EXOC1, LOC644145, CAPS2, GLIPR1L1, LOC100507175, LOC642426, OR11H12,
GNS, RASSF3, MIR548Z, MIR548C, KRR1, GLIPR1, GSTA7P, KCNMB4, PDCL2, NMU, KDR, PCMTD1, SLC4A4, ST18, DPY19L2, LINC01289, CLXN, TBC1D30, HNRNPH1, PRKDC, TMEM165, LOC100506486, CLOCK, LOC100507651, CEBPD,
CHCHD7, LINC00588, TRIM55, SRD5A3-AS1, NKAIN3, LOC286177, CRH, SDR16C5, LOC401463, BHLHE22, XKR4, CREB3L2, SPIDR, LINC00967, SDR16C6P, DNAJC5B, PENK, MTFR1, TTPA, GGH, LOC100507464, MCM4, DGKI, UBAP1, UBE2V2,
PDE7A, LOC100130880, ARMC1, TMEM14A, BPNT2, SRD5A3, CYP7B1, SNAI2, ALKAL1, LOC730101, LOC286178, TSNARE1, FAM110B, RB1CC1, LILRA6, SNORD54, RPS20, PLAG1, OPRK1, LINC00968, ATP6V1H, LOC100507516, MRPL15, LYPLA1, AP4B1,
DCLRE1B, RRS1-DT, RRS1, YTHDF3, CASP12, LOC643733, PPDPFL, COPS5, CSPP1, ARFGEF1, NPBWR1, SNHG6, SNORD87, PPP1R42, TCF24, LINC00251, HIPK1, SBF1P1, SNTG1, MCMDC2, MOS, ADGRB1, RGS20, GARS1, GLI3,
TCEA1, LINC01299, CASP4, LYN, EGLN3, LOC100129098, VXN, CASP5, LOC100505501, LOC100287651, RNU105C, RP1, TNFSF4, TSPAN8, PTPRR, VCPIP1, PTTG3P, C8orf44, C8orf44-SGK3, MYBL1, SGK3, LOC100507195, RC3H1, ADHFE1, LOC100505718,
FRMD3, ASPH, LOC401320, LOC388692, LOC645262, LOC100293748, SOX17, GDF6, IL22, IL26, SAXO6, KIF5A, MIR4472-1, FCGR1CP, TGS1, LINC00051, YKT6, NCOA2, SERPINC1, PIP4K2C, AP4B1-AS1, SNORA70G, PSMA2, C7orf25, MRPL32,
BCL2L15, PRDX6, PRDM14, SNORD47, SNORD81, SNORD80, ZBTB37, SNORD79, GAS5-AS1, RAP1B, SNORD44, GAS5, SNORD77, SNORD74, SNORD75, SNORD78, SNORD76, TNFSF18, LINC01176, LOC100506844, MIR4468, AKR1D1, CASP1, CARD16, POTEG,
DARS2, PSCA, INHBA, TMEM68, LOC286189, NPC1L1, CNOT2, NUDCD3, NOD1, INHBA-AS1, GGCT, LOC100506023, SLC26A10P, ARHGEF25, DTX3, B4GALNT1, PTPN22, C8orf34, FASLG, DENND3, SUCO, LOC100507250, PREX2, HOXA2, SEPTIN7P2,
GPR52, ADCY1, ATP23, SYK, JRK, MIR4470, LOC100287846, ARC, AGAP2, BEST3, OGDH, CAMK2B, TMED4, FRS2, UBE2Q1, OS9, MIR199A2, MIR214, DNM3OS, MIR3120, POTEM, LOC100653149, DUXAP9, OR11H2, DDX56,
SDCBPP2, CCT2, MIR3913-2, MIR3913-1, LRRC10, LINC00293, S100A4, S100A3, S100A2, RNVU1-18, EYA1, S100A5, AGAP2-AS1, EEF1AKMT3, MARCHF9, TSPAN31, CYP27B1, METTL1, CHRNB2, RAB3IP, S100A6, MIR3147, S100A16, NUP107, S100A7,
S100A14, S100A13, SLC45A4, S100A1, C1orf105, MIR1200, PKHD1, LOC100505991, MYRFL, SLC35E3, IGFBP3, COBL, PIGC, PTPRB, SLC9C2, LOC730159, TSFM, ANKRD45, LINC02902, CPSF6, CDK4, MIR1279, BLVRA, LYZ, ZFHX4,
ZFHX4-AS1, NBPF15, LOC645166, YEATS4, CPM, AVIL, CENPL, MIR26A2, PP12719, CTDSP2, IGFBP1, S100A7P3, S100A7A, S100A8, ADAR, PPIAL4E, PPIAL4F, FLJ37786, CHTOP, ILF2, SNAPIN, S100A12, KLHL20, LOC401357, MDM2,
DCTN2, TRAPPC9, HOTAIRM1, DNM3, HOXA1, LOC100507330, PPIAL4D, HECW1-IT1, VWC2, LOC100130849, LOC100287294, GUSBP10, JPH1, S100A9, ZNF479, MIR4283-1, NPR1, TDRD10, ZNF716, LOC100289196, PKD1L1, MCF2, COA1, FLJ39080, LOC100131910,
HECW1, TRAM1, PXDNL, DKFZp434L192, IKZF1, ZMIZ2, LOC100653233, E2F5, PGLYRP4, SNORA9, CCM2, SNHG15, PEX2, LOC100500773, MIR2052, MRPS28, RAMP3, LOC650226, HUS1, SHE, PURB, MIR4657, MIR3943, TPD52, NBPF14,
MYO1G, PKD1L1-AS1, PPIA, MYO7A, LRRCC1, FIGNL1, H2AZ2, SLC27A3, INTS3, TSKU, JAZF1-AS1, LOC343052, IMPA1, SLC10A5, ZFAND1, SUN3, SNORA5A, SNORA5C, SNORA5B, XKR9, SPRR4, LOC286190, ZNF704, CCDC190, AGO2,
STK17A, SMCP, FASTKD4, LOC100128364, PSPH, SNORA15, SUMF2, CCT6A, PHKG1, AOAH, CHCHD2, POF1B, ZNF711, LINC00525, NIPSNAP2, LOC401317, LACTB2, NUPR2, HIBADH, RALA, UBE2W, VOPP1, LY96, CHMP4C, RGS5,
IL6R, MTDH, PI15, TMEM70, ELOC, ICE1, SPMIP7, HEY1, IVL, PCDH11X, KCNK9, NACAD, AOAH-IT1, SPRR1A, C7orf57, UPP1, STAU2-AS1, GDAP1, MIR5681A, MIR5681B, APOOL, NDUFAF6, LOC100132057, LINC01138, JAZF1,
MTM1, MRPS17, CNBD1, HS3ST4, OMP, LOC100506127, THAP12, CAPN5, CHRAC1, ZNF713, RGS4, PGLYRP3, SH3BGRL, HMGN5, CCDST, LOC100506895, STAU2, YAE1, SNX16, FLG2, FLJ46284, MIR3150B, MIR3150A, LOC286149, LOC100506538,
LINC02906, FABP5, XAGE3, FAM156B, GDPD4, XAGE1B, XAGE2, COL22A1, CIBAR1-DT, SPANXN5, XAGE5, MAGED4, SNORA11D, SSX2, SSX2B, SSX7, SSX8P, CRNN, GAGE1, SATL1, GAGE12C, GAGE5, GAGE4, GAGE6, GAGE13,
GAGE8, GAGE7, GAGE12H, GAGE12I, GAGE12J, GAGE12B, GAGE12D, GAGE12E, GAGE12F, GAGE12G, GAGE2D, GAGE2E, GAGE2A, GAGE2B, GAGE2C, RALYL, IL7, LANCL2, NUF2, PAG1, FAM135B, LOC646999, CPXCR1, TRIQK, MIR548M,
ZC2HC1A, TSIX, PKIA, LOC401589, MAGED4B, LOC100129860, NAP1L3, XIST, ZPBP, GPR174, B3GNT6, JPX, ZBTB10, KRT6A, TP53INP1, ITM2A, TAX1BP1, PLEKHF2, FAM156A, MIR5708, MIR1298, NAP1L2, NAP1L6P, PABPC1L2A, BCL9,
CCDC22, FOXP3, PPP1R3F, HTR2C, POU6F2-AS1, ABCB7, FOXR2, XAGE-4, GEM, KLHL4, P2RY10, CHIC1, MAP2K4P1, CDX4, FTX, MAGED1, GCNA, MIR1468, HDAC8, OGT, ZNF706, UBE2DNL, PHKA1-AS1, DMRTC1, FAM236A,
FAM226A, PABPC1L2B, FABP12, DMRTC1B, LOC100132304, FAM226B, PHKA1, ACP6, TGIF2LX, NUDT10, SPIN4, H3P44, BMP15, ATP8B2, KLF8, BRWD3, FAM133A, LCE5A, CRCT1, AQP10, CXorf49B, LOC100129291, LOC100132741, LINC00891, CXorf49,
CXCR3, MIR374B, MIR421, MIR374C, ARHGEF9, SEPTIN14, EDA2R, CHM, MIR1911, MIR361, DACH2, FABP9, XRCC6P5, ZC4H2, LPAR4, KCNN3, PMP2, DCAF4L2, SNORA35, MIR1912, MIR764, MIR1264, DCAF12L1, MTMR8, RRAGB,
SHROOM4, TSPYL2, GPR173, AMER1, ASB12, NEXMIF, MIR448, DCAF12L2, AKAP4, LINC01278, UPRT, FABP4, MIR374A, MIR545, MIR1321, CITED1, ABCA13, NUDT11, EZHIP, CENPVL2, CENPVL1, GSPT2, RESF1, TAF1, PRR32,
RPS4X, NONO, ITGB1BP2, INGX, ZDHHC15, AR, UBQLN2, MAGEE2, TTC3P1, ACTRT1, CCNB3, RPS26P11, TEX11, ZXDA, STMN2, HAX1, ZXDB, DGKK, NHSL2, POU3F4, MIR4328, TBX22, UBAP2L, RTL3, FKBP9P1,
CYLC1, RPS6KA6, SLC7A3, LOC100129520, PDP1, MIR378D2, RLIM, ARHGAP36, HEPH, ENOX2, LTAP1, CFAP141, ACER3, ZMYM3, MIR223, VSIG4, MIR384, PIN4, MAGEE1, PBDC1, MIR325, KPLCE, LCE4A, TENT5D, ERCC6L,
NACA4P, MSN, FLJ45872, ZC3H12B, ZCCHC13, UQCRBP1, TFDP3, PAK3, CAPN6, DCX, SERTM2, LOC643486, CDC14C, LAS1L, LCE2A, GPC3, CRISPLD1, ALG13, FRMD8P1, LORICRIN, RPA4, LCE2C, LCE2B, LCE2D, CRTC2,
DENND4B, DIAPH2, MIR190B, IL13RA2, PDE4DIP, TMEM64, CDH17, FGF16, FLJ44635, LPCAT1, HRNR, RTL5, TPM3, BICD1, ESRP1, SPIN3, NBDY, LCE3E, SPIN2A, SPIN2B, FAAH2, PABPC5, PRR9, UTP14A, TRPC5OS,
ZDHHC9, CDCA7L, TRPC5, UBE2QL1, XPNPEP2, CCDC160, RAD54B, LOC100506351, SASH3, MIR18B, MIR92A2, MIR106A, MIR363, MIR20B, MIR19B2, USP26, LINC02145, APLN, INTS6L, GPC4, SAGE1, MMGT1, SLC9A6, OPHN1, PAK1,
SLC39A1, ATRX, RAB13, JTB, MACC1, RPS27, CREB3L4, STAG2, ATP7A, MAGT1, PGAM4, CYSLTR1, COX7B, MED10, FRMD7, RAP2C, MBNL3, XIAP, PWWP3B, KHDRBS3, SLC16A2, IGSF1, MIR891A, MIR890, MIR891B,
MIR888, MIR892A, MIR892B, RADX, MIR548AN, STK26, RNF128, OR4K5, HDX, PGK1, F9, TAF9B, LCE3A, TENM1, SRD5A1P1, LOC100288748, KIF4A, AWAT1, GDPD2, ARR3, PDZD11, P2RY4, RAB41, LCE3D, LCE3B,
LCE3C, DLG3, ARMCX5, LINC00630, ARMCX5-GPRASP2, GPRASP3, DENND10P1, SNX12, GPRASP2, GPRASP1, MOSPD1, PABIR2, PABIR3, AQP11, IL1RAPL2, YIPF6, ELF4, FMR1NB, EFNB1, BCORL1, MIR548I4, AIFM1, MIR504, FGF13, HS6ST2-AS1,
IRX4, VIRMA, SPANXN1, FHL1, MAP7D3, FGF13-AS1, GPR119, RBMX2, CCNE2, RAB33A, CT45A5, CT45A3, CT45A6, ZNF280C, SLC25A14, PKP2, AMMECR1, MIR4661, SNORD96B, NRK, EDA, FOXO4, MAGEC3, SPANXD, TBC1D8B,
OR13H1, DNAAF6, CHRDL1, FSBP, CLNS1A, MAGEC1, IGBP1, STARD8, LOC286094, FRMPD3, PRPS1, DGAT2L6, OR4K2, FIRRE, BAALC, NXF2B, NXF2, NXF4, TMSB15A, ITGB8, RTL8A, HS6ST2, SMIM10L2B, SMIM10, RTL8B,
RTL8C, ETDB, LOC100287728, MORC4, LOC644717, GJB1, CT45A1, CT45A2, SDHAP3, EMSY, MMP16, FMR1, COL4A5, FMR1-AS1, TSC22D3, CT55, LOC100506790, ZNF449, MAGEC2, LOC728613, LRCH2, NXF5, ZMAT1, SMIM10L2A, BEX5,
TCEAL6, CLDN2, SPANXN4, NOX1, RIPPLY1, PLAC1, TCEAL2, MIR450A1, MIR450A2, MIR424, MIR503, MIR450B, LINC00629, MIR542, MIR503HG, PHF6, HPRT1, ZNF75D, SLITRK4, OTUD6A, AWAT2, UBE2NL, MIR676, ZIC3, SPANXN3,
SPANXN2, OSR2, ADGRG4, IL2RG, CXorf65, SLC26A7, LRRC69, RTL9, TG, GPR101, SNORD61, RBMX, LOC100128416, CRIPTO3, VPS13B, OR4Q3, PJA1, DCSTAMP, RBMXL3, LUZP4, HPVC1, ZFAT, RBM12B, RSF1, CSTF2,
RAB40AL, OR4N2, MIR4277, LDOC1, LELP1, SPANXA2, LOC645188, ARHGEF6, CALB1, SPANXA2-OT1, VGLL1, SPANXA1, LINC00892, BRS3, CD40LG, MIR934, HTATSF1, SPANXC, SLITRK2, NUP62CL, RBM41, TMEM67, CIBAR1, FP6628, GRHL2,
ARMCX3-AS1, SERPINA7, DECR1, ARMCX6, KCNE5, MIR652, MIR3978, THOC2, NLGN3, IRS4, MIR3151, GUCY2F, MED12, ARMCX1, DPY19L4, SPANXB1, BEX1, ARMCX3, ARMCX2, RNU6-30P, INTS8, AFF2, AAMDC, NECAB1, XKRX,
BAALC-AS1, PIP4P2, MACC1-AS1, OR4M1, TEX13A, NBN, OSGIN2, RBM12B-AS1, GLUD2, CT47A7, CT47A4, CT47A3, CT47A2, CT47A1, CT47A9, CT47A8, CT47B1, CT47A6, CT47A5, CT47A12, CT47A11, CT47A10, ACSL4, TMEM164, ATG4A,
RAB9B, MIR875, MIR599, SH2D1A, MIR1277, WDR44, LHFPL1, MIR1183, H2BW2, H2BW1, H2BW4P, TMSB15B, BAALC-AS2, SPRR3, RPL36A-HNRNPH2, ARMCX4, HNRNPH2, BTK, RPL36A, GLA, DRP2, SLC25A53, TIMM8A, ZCCHC18, LOC286437,
FAM199X, TAF7L, NXT2, CENPI, ZFAT-AS1, PCDH19, AMOT, SYTL4, MID2, MIR4329, OTUD6B-AS1, ARL13A, TMEM35A, NSUN2, TRMT2B, SLC25A5-AS1, SLC25A43, SLC25A5, PGRMC1, NALF2, PABPC1, OTUD6B, KIAA1210, LAMP2, C8orf88,
CUL4B, LINC01446, NXF3, RRM2B, MIR3672, EOLA1-DT, EOLA1, RTL4, SLA, IDS, LINC00624, HSFX2, MAGEA9B, ESX1, VSIG1, UBR5, PSMD10, MCTS1, C1GALT1C1, RPS2P32, TSPAN6, SRPX2, TRA2A, TEX13B, PLP1,
MAMLD1, NUP210L, LOC100129104, TNMD, LOC100506955, GRIA3, LOC100506098, COL4A6, STEEP1, NKRF, EGFR-AS1, TENT4A, UBE2A, SOWAHD, LINC01018, SEPTIN6, MIR766, ATP1B4, LONRF3, ZCCHC12, LINC00534, TMEM185A, POLR2K, ST3GAL1, FZD6,
KLHL13, LOC100126447, AGTR2, FBXO43, EGFR, MIR2114, EOLA2-DT, HSFX1, MAGEA9, MAGEA8, EOLA2, ANGPT1, PLS3, RPL39, SPAG1, IL13RA1, AKAP14, NKAP, SNORA69, RHOXF2B, RHOXF1, TMEM255A, ZBTB33, RHOXF2, NKAPP1,
UPF3B, NDUFA1, RNF113A, SRD5A1, CCN4, COX6C, SLC6A14, MAGEA11, SNX31, NDRG1, CT83, DOCK11, LOC100506633, RNF19A, BEX2, BEX3, TCEAL9, TCEAL7, RAB40A, BEX4, TCEAL5, TCEAL8, RIPK2, RGS22, MIR5698,
HNF4G, ANKRD46, MORF4L2-AS1, TMEM31, GLRA4, MIR1273A, PRPS1L1, CTHRC1, OC90, LOC100506901, MORF4L2, MIR1302-6, CHD1L, EFR3A, ETNK1, HHLA1, SNX13, TCEAL1, KCNQ3, DAP, SLC25A32, SPRR2G, SPRR2C, TCEAL3, TCEAL4,
ADAMTS16, KLHL42, THSD7A, OXR1, C2CD5, SPRR1B, SEC61G, ST8SIA1, KCNV1, FAM221A, GATAD2B, LINC01020, ABRA, HPYR1, MIR4471, CLK2P1, CCDC126, PTHLH, SP4, DNAAF11, DCAF13, MANSC4, ADCY2, MIR4278, PHF20L1,
RIMS2, TMEM71, AHR, SPRR2F, MIR30B, MIR30D, ROBO1, VSTM2A-OT1, CMAS, CFAP90, ROBO2, VSTM2A, LOC284933, TMEM74, MIR3923, STK31, TAFA5, ZFPM2, FASTKD3, SPRR2D, TMEM106B, SPRR2A, LOC100130744, SEMA5A, SACK1A-AS1,
RABGAP1L, SPRR2B, LINC00536, CSMD3, SPRR2E, C8orf76, MIR4663, SKAP2, MIR4535, MTRR, LOC729506, LAPTM4B, ANKH, OTULINL, OTULIN, MIR4637, LOC100128508, ARHGAP8, ASAP1, MIR4458HG, BPY2C, CDY1, TTTY17C, DAZ3, DAZ4,
GOLGA2P3Y, TTTY3, TTTY4C, CSPG4P1Y, MIR4458, MIR4636, BPY2B, TTTY3B, TTTY17B, TTTY4B, CDY1B, GOLGA2P2Y, ZHX1-C8orf76, ASAP1-IT1, PRR5-ARHGAP8, SHISAL1, EFCAB6, HSPG2, TRPS1, TRHDE, GBE1, SNHG18, MPPED1, SNORD123, ZHX1,
LINC01310, ADCY8, EFCAB6-AS1, GTSE1, LINC02027, TRMU, SULT4A1, MIR2053, ASAP1-IT2, CRHR2, MTBP, RTL6, LDLRAD2, MIR3667, GTSE1-DT, CHEK2P2, MIR3118-3, LINC00898, PARVG, KIAA0930, SNTB1, MIR5688, LOC90834, LINC00207, SAMM50,
CHKB-DT, ATP9B, CHKB, TTC38, FAM91A1, MRPL13, ATAD2, CTDP1, CADM2, FBXO32, NTAQ1, MIR548D1, MIR548AA1, NFATC1, PHF21B, TBC1D22A, CELSR1, LINC00265, CHKB-CPT1B, MIR1249, HDAC10, BRD1, CELA3B, PARVB, SHANK3,
NUP50-DT, TUBGCP6, CPT1B, MIR3201, NUP50, PNPLA3, PRR5, SYCE3, MCAT, MAPK12, MAPK8IP2, LOC285692, LOC339685, KLHDC7B, UBR4, TBC1D22A-AS1, LPEQ6126, NCAPH2, LMF2, SCO2, PACSIN2, LINC00339, BIK, PNPLA5, CDC42,
MAPK11, CDPF1, ZBED4, PKDREJ, ZNF236, SLC66A1, PLXNB2, ARSA, WASHC5, CBLN2, MIR3118-2, KCNG2, TYMP, CIMAP1B, LINC00971, EIF3H, TTLL1, ATXN10, TTC34, ADM2, MIOX, UBXN10, TSPO, SAMD12-AS1, RPL23AP82,
RABL2B, ACR, MAL2, MIR4762, SBF1, WNT4, ECE1, LOC400655, LOC442132, USP48, TAS2R1, CAPZB, MIR1256, SALL3, EIF4G3, CELA3A

Gene list: NCI-H2073
disease: adenocarcinoma; non-small cell lung cancer (Cell Line Ontology, CLO_0008045)
